GO term: calcium-dependent cysteine-type endopeptidase activity
Species: Aspergillus nidulans FGSC A4
Database: Gene Ontology annotations
Description: Catalysis of the hydrolysis of nonterminal peptide bonds in a polypeptide chain by a mechanism using a cysteine residue at the enzyme active center, and requiring the presence of calcium.
Identifier: GO:0004198
Parent terms: is a cysteine-type endopeptidase activity
Aspect: molecular function
Evidence codes: IEA electronic annotation; ISA sequence alignment

Genes annotated directly (2):
- ANIA_10513 (calpain-like protein): enables, IEA
- palB: enables, IEA; ISA PMID:7499363
